GO term: positive regulation of protein localization to spindle pole body
Species: Mus musculus
Database: Gene Ontology annotations
Description: Any process that activates or increases the frequency, rate or extent of protein localization to spindle pole body.
Identifier: GO:1902365
Synonyms: positive regulation of protein localisation to spindle pole body; up regulation of protein localisation to spindle pole body; up regulation of protein localization to spindle pole body; up-regulation of protein localisation to spindle pole body; up-regulation of protein localization to spindle pole body; upregulation of protein localisation to spindle pole body
Parent terms: is a regulation of protein localization to spindle pole body; is a positive regulation of protein localization
Regulates: positively regulates protein localization to spindle pole body
Aspect: biological process
Evidence codes: IBA biological aspect of ancestor; IEA electronic annotation; ISO sequence orthology; ISS sequence or structural similarity

Genes annotated directly (1):
- Numa1 (nuclear mitotic apparatus protein 1): involved in, ISS; IBA; IEA; ISO
